cytoplasm (part 1 of 4)
Saccharomyces cerevisiae S288C, Gene Ontology annotations

The contents of a cell excluding the plasma membrane and nucleus, but including other subcellular structures.

Identifier: GO:0005737
Parent terms: is a cellular anatomical structure; part of intracellular anatomical structure
Child terms with annotated genes: cytoplasmic ubiquitin ligase complex (12); protein phosphatase type 1 complex (14); cytoplasmic exosome (RNase complex) (10); phagophore assembly site (49); mitochondrion (1284); vacuole (534); endoplasmic reticulum (713); endoplasmic reticulum-Golgi intermediate compartment (25); Golgi apparatus (322); cytosol (1720); eukaryotic translation initiation factor 2 complex (4); eukaryotic translation initiation factor 2B complex (5); eukaryotic translation initiation factor 3 complex (8); eukaryotic translation elongation factor 1 complex (5); nascent polypeptide-associated complex (4); cytoplasmic microtubule (17); cell cortex (198); alpha,alpha-trehalose-phosphate synthase complex (UDP-forming) (4); acetolactate synthase complex (2); anthranilate synthase complex (2); carbamoyl-phosphate synthase complex (2); protein farnesyltransferase complex (2); Rab-protein geranylgeranyltransferase complex (4); acetyl-CoA carboxylase complex (1); phenylalanine-tRNA ligase complex (2); eukaryotic translation initiation factor 4F complex (5); methionyl glutamyl tRNA synthetase complex (3); translation release factor complex (2); membrane coat (36); SNARE complex (27); PAN complex (2); cytoplasmic vesicle (307); N-terminal protein acetyltransferase complex (9); G-protein beta/gamma-subunit complex (2); Cvt complex (4); Atg12-Atg5-Atg16 complex (3); proteasome storage granule (22); pICln-Sm protein complex (5); SMN-Sm protein complex (3); Sid2-Mob1 complex (3); cytoplasmic ribonucleoprotein granule (140); microbody (147); glycogen granule (2); RAVE complex (3); multi-eIF complex (10); tricarboxylic acid cycle heteromeric enzyme complex (9); perinuclear region of cytoplasm (34); signal recognition particle (7); Ski complex (3); phagophore (8); cytosolic translation preinitiation complex (18); phosphopantothenoylcysteine decarboxylase complex (3); Myo2p-Vac17p-Vac8p transport complex (3); cytoplasmic region (9); iron-sulfur cluster assembly complex (26); Atg1/ULK1 kinase complex (6); HSP90-CDC37 chaperone complex (1)
Aspect: cellular component
Further genes annotated only to more specific terms: 2362
Evidence codes: EXP inferred from experiment; HDA high-throughput direct assay; IBA biological aspect of ancestor; IC inferred by curator; IDA direct assay; IEA electronic annotation; IGI genetic interaction; IMP mutant phenotype; IPI physical interaction; ISA sequence alignment; ISS sequence or structural similarity; NAS non-traceable author statement; RCA reviewed computational analysis; TAS traceable author statement

Genes annotated directly (1788):
- AAG1: located in, HDA PMID:14562095
- AAH1: located in, HDA PMID:14562095; IEA
- AAN1: located in, HDA PMID:14562095
- AAP1: located in, HDA PMID:14562095
- AAR2 (U5 snRNP complex subunit AAR2): located in, NAS PMID:17934474; IEA
- ABP1: located in, HDA PMID:11914276
- ABP140: located in, EXP PMID:9467951; IEA
- ABZ1: is active in, IBA | located in, HDA PMID:14562095; IEA
- ABZ2: located in, HDA PMID:14562095; IEA
- ACB1: located in, HDA PMID:14562095
- ACE2: located in, HDA PMID:22842922; IEA
- ACF2: located in, EXP PMID:12455695; IEA
- ACL1: located in, HDA PMID:14562095
- ACL4: located in, HDA PMID:14562095; EXP PMID:25936803; IDA PMID:26447800; IEA
- ACM1: located in, IDA PMID:18498748
- ADD37: located in, HDA PMID:14562095; IEA
- ADD66 (Add66p): located in, HDA PMID:14562095; IEA
- ADE1: located in, HDA PMID:14562095
- ADE12: is active in, IBA | located in, HDA PMID:14562095; IEA
- ADE2: located in, HDA PMID:14562095
- ADE3: is active in, RCA | located in, HDA PMID:11914276; HDA PMID:14562095; IEA
- ADE4: is active in, IBA | located in, HDA PMID:14562095; IDA PMID:40208903
- ADE57 (bifunctional aminoimidazole ribotide synthase/glycinamide ribotide synthase): located in, HDA PMID:11914276; HDA PMID:14562095; IEA
- ADE6: is active in, IBA | located in, HDA PMID:14562095; IEA
- ADE8: is active in, IBA | located in, HDA PMID:14562095
- ADH1: is active in, IBA | located in, IDA PMID:2937632; IEA
- ADH2: is active in, IBA | located in, HDA PMID:11914276; HDA PMID:14562095; EXP PMID:2937632; IEA
- ADH5: is active in, IBA | located in, HDA PMID:14562095; IEA
- ADH6: located in, EXP PMID:14562095; IEA
- ADI1: located in, HDA PMID:14562095; IEA
- ADK1: is active in, IBA | located in, IDA PMID:2850178; IEA
- ADO1: located in, HDA PMID:14562095
- ADP1: located in, HDA PMID:11914276
- ADR1: located in, HDA PMID:22842922
- AEP3: is active in, IBA | located in, HDA PMID:11914276
- AFG2: is active in, IBA | located in, EXP PMID:17646390; IEA
- AFI1: located in, HDA PMID:14562095
- AFT1: located in, IDA PMID:11877447; IDA PMID:16911514; HDA PMID:22842922
- AGE1: located in, HDA PMID:14562095; IEA
- AHA1: located in, IPI with HSP82 PMID:12504007; IDA PMID:36260391; IDA PMID:39739753; IEA
- AHC2 (Ahc2p): located in, HDA PMID:14562095; IEA
- AHP1: is active in, IBA | located in, IDA PMID:10681558; IEA
- AIM2: located in, HDA PMID:14562095; IEA
- AIM20: located in, HDA PMID:22842922
- AIM29 (Aim29p): located in, HDA PMID:11914276; IEA
- AIM4: located in, IDA PMID:10684247; IEA
- AIM7 (Aim7p): located in, HDA PMID:14562095; IDA PMID:20362448; IEA
- AIP1: located in, HDA PMID:11914276; HDA PMID:22842922
- AIP5: located in, HDA PMID:14562095
- AKL1: is active in, IBA | located in, HDA PMID:14562095
- ALA1: located in, HDA PMID:11914276; HDA PMID:14562095; IDA PMID:16556230; IEA
- ALB1: located in, IDA PMID:16651379; IEA
- ALD2 (aldehyde dehydrogenase (NAD(+)) ALD2): located in, HDA PMID:11914276; IEA
- ALD3 (aldehyde dehydrogenase (NAD(+)) ALD3): located in, IEA; ISS PMID:10407263
- ALF1: located in, HDA PMID:11914276; IEA
- ALG13: located in, HDA PMID:14690591; IDA PMID:16100110
- ALT2: located in, HDA PMID:14562095; IEA
- ALY1: is active in, IBA | located in, HDA PMID:14562095; IEA
- ALY2: is active in, IBA | located in, HDA PMID:11914276; HDA PMID:14562095; IEA
- AMD1: located in, HDA PMID:14562095
- AME1: located in, HDA PMID:22842922
- AMN1 (Amn1p): is active in, IBA | located in, IDA PMID:12628189; IEA
- ANK1: is active in, IDA PMID:37531259
- ANR2: located in, HDA PMID:14562095
- ANT1: located in, HDA PMID:11914276
- ANY1: located in, HDA PMID:14562095
- APA1: located in, HDA PMID:14562095; IEA
- APA2: located in, HDA PMID:14562095; IEA
- APD1: located in, HDA PMID:14562095; IEA
- APE1: is active in, IBA | located in, HDA PMID:22842922
- APE4: is active in, IBA | located in, HDA PMID:11914276; HDA PMID:14562095; EXP PMID:21343297; IEA
- APJ1 (Apj1p): located in, HDA PMID:14562095; IEA
- APT1: is active in, IBA | located in, HDA PMID:14562095; IEA
- APT2: is active in, IBA | located in, HDA PMID:14562095; IEA
- AQR1: located in, HDA PMID:22842922
- ARB1 (ATP-binding cassette family ATPase ARB1): located in, HDA PMID:14562095; EXP PMID:16260602; IEA
- ARC1: located in, IDA PMID:11726524; IDA PMID:15710377; IEA
- ARI1: located in, HDA PMID:14562095; IEA
- ARN1 (siderophore transporter): located in, HDA PMID:22842922
- ARO1: is active in, IBA | located in, HDA PMID:14562095; IEA
- ARO10 (phenylpyruvate decarboxylase ARO10): located in, HDA PMID:14562095; IEA
- ARO2: located in, HDA PMID:14562095; IDA PMID:19793921
- ARO3: is active in, IBA | located in, HDA PMID:14562095; IEA
- ARO4: is active in, IBA | located in, HDA PMID:14562095; HDA PMID:22842922; IEA
- ARO7: is active in, IBA | located in, EXP PMID:12455686; HDA PMID:14562095; IEA
- ARO8: located in, HDA PMID:14562095; IEA
- ARO9 (aromatic-amino-acid:2-oxoglutarate transaminase): located in, HDA PMID:14562095; IEA
- ARP10: located in, IDA PMID:11011149
- ARP6: located in, IDA PMID:11011149; IEA
- ARR1: located in, IDA PMID:15147884; IEA
- ART10: is active in, IBA | located in, HDA PMID:14562095; IEA
- ARX1: located in, IDA PMID:12374754; IDA PMID:16648468; IEA
- ASC1: is active in, HDA PMID:11914276 | located in, HDA PMID:11914276; IDA PMID:15340087; EXP PMID:22096102; IEA
- ASE1: is active in, IBA | located in, HDA PMID:22842922
- ASK10: is active in, IBA | located in, HDA PMID:14562095; IDA PMID:19956799; IEA
- ASN1: located in, HDA PMID:14562095
- ASN2: located in, HDA PMID:14562095
- ASP1: located in, IC PMID:17537182; IC PMID:323221; IEA
- ASR1: located in, IDA PMID:15117954; IEA
- AST2: located in, HDA PMID:11914276; HDA PMID:14562095
- ATC1: located in, HDA PMID:22842922; IEA
- ATE1: is active in, IBA | located in, HDA PMID:14562095; IEA
- ATF2: located in, HDA PMID:11914276
- ATG13: located in, EXP PMID:14562095; IEA
- ATG16: located in, HDA PMID:22842922
- ATG17: located in, IDA PMID:18725539; IDA PMID:23219485; IEA
- ATG19: located in, IDA PMID:11382752
- ATG2: located in, IDA PMID:11382760; HDA PMID:22842922
- ATG26: located in, HDA PMID:14562095; IEA
- ATG29: located in, HDA PMID:14562095; HDA PMID:22842922; IDA PMID:23219485
- ATG3: located in, HDA PMID:14562095; IEA
- ATG31 (Atg31p): located in, HDA PMID:14562095; IDA PMID:23219485
- ATG38: located in, HDA PMID:14562095; IEA
- ATG4: is active in, IBA | located in, EXP PMID:11149920; IDA PMID:22240591; IDA PMID:9649430; IEA
- ATG8: located in, IDA PMID:9649430
- ATP10: located in, HDA PMID:22842922
- ATS1: is active in, IBA | located in, IDA PMID:18466297; IEA
- ATX1: located in, EXP PMID:9346482; IEA
- AVL9: is active in, IBA | located in, HDA PMID:14562095; HDA PMID:22842922; IEA
- AVO1 (Avo1p): is active in, IBA | located in, IPI with AVO2 PMID:12408816
- AVO2: located in, HDA PMID:11914276
- AYR1: located in, HDA PMID:11914276
- BAT2: located in, HDA PMID:11914276; HDA PMID:14562095; IDA PMID:21267457; EXP PMID:8798704; 1 more
- BCD1: located in, HDA PMID:14562095
- BCK1: located in, HDA PMID:14562095; IEA
- BCK2 (Bck2p): located in, HDA PMID:14562095
- BCP1: located in, EXP PMID:12912920; HDA PMID:14562095; IEA
- BCY1: located in, IDA PMID:11134339; HDA PMID:11914276; HDA PMID:22842922; IEA
- BDH1 ((R,R)-butanediol dehydrogenase): located in, HDA PMID:11914276; HDA PMID:14562095; IEA
- BDH2: located in, HDA PMID:14562095; IEA
- BEM1: is active in, IBA | located in, IDA PMID:11927541
- BEM2: located in, IDA PMID:17914457
- BEM3: located in, IDA PMID:17914457; IEA
- BEM4: located in, HDA PMID:14562095; IEA
- BER1: is active in, IBA | located in, HDA PMID:14562095
- BFR1: located in, IDA PMID:23222640
- BIL1: located in, HDA PMID:14562095; IEA
- BIR1: is active in, IBA | located in, IDA PMID:16608876
- BIT61: located in, HDA PMID:14562095
- BMH1: is active in, IBA | located in, HDA PMID:22842922; IDA PMID:25409301
- BMH2: is active in, IBA | located in, HDA PMID:22842922; IDA PMID:25409301; IEA
- BMS1: located in, IDA PMID:10684247; EXP PMID:11565749; IEA
- BMT6: located in, HDA PMID:14562095; IDA PMID:24335083; IEA
- BNA1 (3-hydroxyanthranilate 3,4-dioxygenase): is active in, IBA | located in, IDA PMID:11901108; IEA
- BNA2: is active in, IBA | located in, HDA PMID:11914276
- BNA3: located in, HDA PMID:14562095; IDA PMID:17034789; IEA
- BNA5: is active in, IBA | located in, HDA PMID:14562095; IEA
- BNA6: located in, HDA PMID:14562095; IEA
- BNI5: located in, EXP PMID:14562095; IEA
- BOI1 (Boi1p): located in, HDA PMID:22842922
- BOL2: located in, HDA PMID:14562095; NAS PMID:32910989; IEA
- BOP3: located in, HDA PMID:14562095; IEA
- BPL1: is active in, IBA | located in, HDA PMID:11914276; HDA PMID:14562095; IEA
- BRE5: located in, HDA PMID:14562095; IEA
- BRO1 (Bro1p): located in, IDA PMID:12668726; IEA
- BUD13: located in, EXP PMID:14562095; IEA
- BUD14: located in, HDA PMID:22842922
- BUD17: located in, HDA PMID:14562095; IEA
- BUD2: located in, HDA PMID:14562095
- BUD20: located in, IDA PMID:23045392; IDA PMID:23212245; IEA
- BUD23: located in, HDA PMID:14562095; IEA
- BUD27: is active in, IBA | located in, HDA PMID:14562095; IDA PMID:19387492; IEA
- BUD32: located in, HDA PMID:14562095; IEA
- BUG1: located in, HDA PMID:14562095; IEA
- BUL2: located in, HDA PMID:14562095; IEA
- BZZ1: located in, HDA PMID:11914276
- CAB1: located in, HDA PMID:14690591; IDA PMID:33396642; IEA
- CAB2: is active in, IBA | located in, HDA PMID:14690591; IEA
- CAB3: located in, HDA PMID:14562095; HDA PMID:14690591; IEA
- CAB4: located in, HDA PMID:14690591; IEA
- CAD1: located in, IDA PMID:15341652; IDA PMID:17187783; IEA
- CAF16: located in, HDA PMID:11914276; IEA
- CAF20: located in, HDA PMID:14562095; IEA
- CAK1: located in, IDA PMID:9819350
- CAR1: is active in, IBA | located in, HDA PMID:14562095
- CAR2: located in, HDA PMID:11914276; HDA PMID:14562095; IEA
- CAT8 (DNA-binding transcription factor CAT8): located in, HDA PMID:22842922
- CBK1: located in, IDA PMID:10970846; HDA PMID:11914276
- CCA1: located in, EXP PMID:1634528; EXP PMID:8175766; IEA
- CCR4: located in, IDA PMID:11889048; IEA
- CCT2: located in, HDA PMID:11914276; IEA
- CCT7: located in, HDA PMID:11914276; IEA
- CCT8: located in, HDA PMID:11914276; IEA
- CDC12 (septin CDC12): located in, HDA PMID:11914276
- CDC123: is active in, IBA | located in, HDA PMID:14562095; IEA
- CDC14: is active in, IMP PMID:25371407; IBA | located in, IDA PMID:26090959; IEA
- CDC15 (serine/threonine protein kinase CDC15): located in, HDA PMID:22842922
- CDC19: is active in, IBA | located in, IDA PMID:14718557; IDA PMID:27385335
- CDC20: located in, HDA PMID:22842922
- CDC24: is active in, IBA | located in, IDA PMID:10655592; HDA PMID:22842922
- CDC25: located in, IDA PMID:1334534
- CDC28: is active in, IBA | located in, IDA PMID:3312233
- CDC33: located in, IDA PMID:8119957; IEA
- CDC34: located in, IDA PMID:11080155; IEA
- CDC36: located in, IDA PMID:11889048; IEA
- CDC37: located in, HDA PMID:14562095; IEA
- CDC39: located in, IDA PMID:11889048; IEA
- CDC43: located in, EXP PMID:14562095; IEA
- CDC55: located in, IDA PMID:21536748
- CDC6 (AAA family ATPase CDC6): located in, HDA PMID:22842922
- CDC60: located in, IDA PMID:9742237; IEA
- CDC8 (bifunctional thymidylate/uridylate kinase): is active in, IBA | located in, IDA PMID:6094555
- CDD1: located in, IDA PMID:11292850; HDA PMID:14562095; IEA
- CDH1: located in, IDA PMID:12456658; IEA
- CEX1: is active in, IBA | located in, HDA PMID:14562095; IDA PMID:17203074; IEA
- CFD1: located in, IDA PMID:12970194; IEA
- CFF1: located in, HDA PMID:14562095
- CHP1: located in, HDA PMID:11914276; HDA PMID:14562095; IEA
- CHS3: located in, IDA PMID:9008706
- CHS5: located in, HDA PMID:24390141; IDA PMID:9008706
- CIA1: located in, HDA PMID:14562095; HDA PMID:14690591; IEA
- CIA2: located in, HDA PMID:14562095; HDA PMID:14690591; IEA
- CIN4: is active in, IBA | located in, HDA PMID:14562095
- CIN5: located in, IDA PMID:19029946; IEA
- CIP1: located in, HDA PMID:14562095; EXP PMID:28676626; IEA
- CIT2: located in, IDA PMID:25982115; IEA
- CKI1: is active in, IBA | located in, HDA PMID:14562095; IEA
- CKS1: located in, HDA PMID:14562095
- CLB1: is active in, IBA | located in, IDA PMID:12972503
- CLB2: is active in, IBA | located in, IMP PMID:11171327; IDA PMID:12972503
- CLB3: is active in, IBA | located in, IDA PMID:12972503; HDA PMID:14562095; HDA PMID:22842922
- CLB4 (B-type cyclin CLB4): is active in, IBA | located in, IDA PMID:12972503
- CLN1: is active in, IBA | located in, IDA PMID:11080155
- CLN2: is active in, IBA | located in, IDA PMID:10611233; IDA PMID:11080155; IDA PMID:11509671; IMP PMID:11509671; 1 more
- CLU1: is active in, IBA | located in, HDA PMID:11914276; IEA
- CMC2: located in, HDA PMID:14562095
- CMG1: located in, HDA PMID:14562095; IEA
- CMK1: is active in, IBA | located in, IDA PMID:9756868
- CMK2: is active in, IBA | located in, HDA PMID:14562095
- CMP2: is active in, IBA | located in, HDA PMID:14562095
- CMR1: located in, HDA PMID:14562095; IDA PMID:22367945; HDA PMID:22842922; IEA
- CMS1: located in, HDA PMID:22842922
- CNL1: located in, HDA PMID:14562095; IEA
- CNS1: located in, IPI with SSA1 PMID:15044454; IEA
- COA4: located in, HDA PMID:14562095
- COA6 (Coa6p): located in, HDA PMID:14562095; IEA
- COS10: located in, HDA PMID:11914276
- COS4: located in, HDA PMID:22842922
- COX23: located in, HDA PMID:14562095; IDA PMID:15145942; IEA
- CPA1: is active in, IBA | located in, EXP PMID:14562095; EXP PMID:200419; EXP PMID:205532; IDA PMID:206535; 2 more
- CPA2 (carbamoyl-phosphate synthase (glutamine-hydrolyzing) CPA2): is active in, IBA | located in, EXP PMID:14562095; EXP PMID:200419; EXP PMID:205532; IDA PMID:206535; 1 more
- CPR1 (peptidylprolyl isomerase CPR1): located in, EXP PMID:15643056; IEA
- CPR5: located in, HDA PMID:11914276
- CPR6: located in, HDA PMID:11914276; HDA PMID:14562095; IDA PMID:9191025; IEA
- CRF1: located in, IDA PMID:15620355; IEA
- CRS1: is active in, IBA | located in, HDA PMID:14562095
- CRS5: located in, IDA PMID:7929222
- CRZ1: located in, IDA PMID:10197980; IEA
- CSL4: located in, IDA PMID:11027292; IEA
- CSM2: located in, HDA PMID:14562095; IEA
- CSM3: located in, HDA PMID:22842922
- CSR1: located in, EXP PMID:12869188; IEA
- CTL1: located in, IDA PMID:10219091; IEA
- CTR1: located in, HDA PMID:22842922
- CTR86: located in, HDA PMID:14562095; HDA PMID:22842922; IEA
- CTS2 (putative chitinase): located in, HDA PMID:14562095
- CTT1 (catalase T): is active in, IBA | located in, HDA PMID:14562095; IEA
- CUB1: is active in, IBA | located in, HDA PMID:14562095; IEA
- CUE3: is active in, HDA PMID:14562095 | located in, IEA
- CUE4: located in, HDA PMID:11914276; IEA
- CUE5: is active in, IBA | located in, HDA PMID:14562095; IEA
- CUL3: located in, HDA PMID:14562095
- CUZ1: is active in, IBA | located in, HDA PMID:11914276; HDA PMID:14562095; IEA
- CYK3: is active in, IBA | located in, HDA PMID:14562095; HDA PMID:22842922; IEA
- CYS3: is active in, HDA PMID:14562095; IBA | located in, HDA PMID:14562095; HDA PMID:22842922; IEA
- CYS4: is active in, IDA PMID:23222640; IBA | located in, HDA PMID:11914276; HDA PMID:14562095; IDA PMID:23222640; IEA
- DAK1: located in, HDA PMID:14562095
- DAS2: is active in, IBA | located in, HDA PMID:14562095; IEA
- DBF20: located in, HDA PMID:14562095
- DBF4: located in, HDA PMID:22842922
- DBP1: located in, HDA PMID:14562095; IDA PMID:23222640; IEA
- DBP2 (DEAD-box ATP-dependent RNA helicase DBP2): is active in, IBA | located in, HDA PMID:14562095; IEA
- DBP5: located in, IDA PMID:10610322; IDA PMID:15280434; IDA PMID:9564048; IEA
- DCD1: is active in, IBA | located in, HDA PMID:14562095
- DCI1: located in, HDA PMID:24390141
- DCK1 (guanine nucleotide exchange factor DCK1): is active in, IBA | located in, HDA PMID:14562095; IEA
- DCP1: located in, HDA PMID:22842922; IDA PMID:23706738; IEA
- DCP2: is active in, IBA | located in, HDA PMID:11914276; HDA PMID:22842922; IDA PMID:23706738
- DCS1: located in, HDA PMID:14562095; IDA PMID:15240832; IDA PMID:16963086; IEA
- DCS2: located in, HDA PMID:14562095; IDA PMID:15240832; IDA PMID:16963086; IEA
- DDP1: is active in, IBA | located in, HDA PMID:14562095; IEA
- DDR2: located in, HDA PMID:14562095
- DDR48: located in, HDA PMID:14562095
- DED1 (DEAD-box ATP-dependent RNA helicase DED1): located in, IDA PMID:25013175; IEA
- DEF1: located in, IDA PMID:23993092; IEA
- DEG1: is active in, IDA PMID:9430663; IMP PMID:9430663; IBA
- DET1 (acid phosphatase DET1): located in, HDA PMID:14562095; IEA
- DFP2: located in, IMP PMID:12101299; IEA
- DFR1: located in, HDA PMID:14562095
- DHH1: located in, IDA PMID:12032091; HDA PMID:22842922
- DIA1: located in, HDA PMID:11914276; IEA
- DIA4: located in, HDA PMID:14562095
- DID2: located in, IDA PMID:11029042
- DID4: located in, IDA PMID:12194857; IEA
- DIF1: is active in, IDA PMID:18838542; IBA | located in, HDA PMID:11914276; IEA
- DIS3: located in, EXP PMID:14562095; IEA
- DLD3: located in, IDA PMID:10509019; HDA PMID:11914276; IEA
- DMA1: located in, HDA PMID:11914276; IEA
- DMA2: located in, HDA PMID:14562095; IEA
- DML1: is active in, IBA | located in, EXP PMID:12702300; HDA PMID:14690591; IEA
- DNA2: is active in, IBA | located in, IDA PMID:19520826
- DNM1: is active in, IBA | located in, IDA PMID:23530241
- DOA1: is active in, IBA | located in, HDA PMID:14562095; EXP PMID:18508771; HDA PMID:22842922; IDA PMID:27044889; 1 more
- DOG2: located in, HDA PMID:11914276; HDA PMID:14562095
- DOM34: located in, HDA PMID:14562095; IEA
- DOP1: located in, HDA PMID:14562095
- DOS2 (Dos2p): is active in, IBA | located in, HDA PMID:14562095
- DOT6: located in, HDA PMID:14562095; HDA PMID:22842922
- DPB2: located in, IDA PMID:15282802; IEA
- DPH1: located in, HDA PMID:11914276; HDA PMID:14562095; IEA
- DPH2: located in, HDA PMID:14562095; IEA
- DPH5: located in, HDA PMID:14562095; IEA
- DPH6: located in, HDA PMID:14562095; IEA
- DPS1: located in, IDA PMID:16113655; IEA
- DRE2: is active in, IBA | located in, HDA PMID:14562095; EXP PMID:18625724; IDA PMID:19194512; EXP PMID:21700214; 1 more
- DSE3: located in, HDA PMID:22842922
- DTD1: is active in, IBA | located in, HDA PMID:14562095; IEA
- DUF1: located in, HDA PMID:14562095; IEA
- DUG1: located in, HDA PMID:11914276; HDA PMID:14562095; IDA PMID:17179087; IEA
- DUG2: located in, HDA PMID:14562095; IDA PMID:17179087; IEA
- DUG3: is active in, IBA | located in, HDA PMID:14562095; IDA PMID:17179087; IEA
- DUR12: located in, HDA PMID:14562095; HDA PMID:22842922
- DUS3: located in, HDA PMID:14562095; IEA
- DUT1 (bifunctional dITP/dUTP diphosphatase): located in, HDA PMID:14562095
- DXO1: located in, HDA PMID:14562095; IEA
- DYN1: located in, NAS PMID:23761070
- DYN2: located in, NAS PMID:23761070
- DYN3: located in, NAS PMID:23761070
- DYS1: is active in, IBA | located in, HDA PMID:14562095
- EBS1: located in, IDA PMID:16467471; IDA PMID:17984081
- ECM15: located in, HDA PMID:14562095; IEA
- ECM21: is active in, IBA | located in, HDA PMID:14562095; IEA
- ECM25 (Ecm25p): is active in, IBA | located in, HDA PMID:14562095; IEA
- ECM29: is active in, IBA | located in, HDA PMID:14562095; HDA PMID:22842922; IEA
- ECM3: located in, HDA PMID:22842922
- ECM30: located in, HDA PMID:14562095; IEA
- ECM4: is active in, IBA | located in, HDA PMID:14562095; IDA PMID:16936141; IEA
- ECM5: located in, HDA PMID:22842922
- ECO1: located in, HDA PMID:22842922
- ECT1: is active in, IBA | located in, HDA PMID:14562095; IEA
- EDC1 (Edc1p): located in, HDA PMID:14562095; IDA PMID:19682251; IEA
- EDC2: located in, HDA PMID:14562095; HDA PMID:22842922; IEA
- EDC3: located in, HDA PMID:22842922; IDA PMID:23706738
- EDE1: is active in, IBA | located in, IDA PMID:25366307; IEA
- EFM1: located in, HDA PMID:14562095; IEA
- EFM2: located in, HDA PMID:14562095; IEA
- EFM3: located in, HDA PMID:14562095; IEA
- EFM4 (Efm4p): is active in, HDA PMID:14562095; IBA | located in, IEA
- EFM5: located in, HDA PMID:14562095; IEA
- EFM6: located in, HDA PMID:14562095; IEA
- EGD1: located in, IDA PMID:10219998; IEA
- EGD2: is active in, IBA | located in, IDA PMID:10219998; IEA
- EGH1: located in, HDA PMID:14562095
- EGO4: located in, HDA PMID:14562095; IEA
- EIS1: located in, HDA PMID:14562095
- EKI1: is active in, IBA | located in, HDA PMID:14562095; IEA
- ELA1: located in, HDA PMID:22842922
- ELG1: located in, HDA PMID:14562095
- ELP2: located in, IDA PMID:12139626; IEA
- ELP3: is active in, IBA | located in, IDA PMID:12139626; EXP PMID:14562095; EXP PMID:15780940; IEA
- ELP4: is active in, IBA | located in, HDA PMID:11914276; IEA
- ELP6: located in, EXP PMID:15780940; IEA
- EMG1: located in, IDA PMID:11694595; HDA PMID:11914276
- EMI2: located in, HDA PMID:11914276; HDA PMID:14562095; IEA
- EMW1 (tetratricopeptide repeat-containing protein EMW1): located in, HDA PMID:14562095; HDA PMID:14690591; IDA PMID:21273246; IEA
- ENO1: located in, HDA PMID:11914276; IEA
- ENP1: is active in, IBA | located in, IDA PMID:12150911; IDA PMID:15167894; IEA
- ENT1: located in, HDA PMID:22842922; IEA
- ENT5: located in, HDA PMID:11914276; IEA
- EPO1: located in, HDA PMID:11914276
- ERG10: located in, IDA PMID:5571830; IEA
- ERG12: located in, HDA PMID:14562095; IEA
- ERG20 (bifunctional (2E,6E)-farnesyl diphosphate synthase/dimethylallyltranstransferase): located in, IDA PMID:19416104
- ERG29: located in, HDA PMID:11914276
- ERG8: located in, HDA PMID:14562095; IEA
- ERR3 (phosphopyruvate hydratase ERR3): located in, HDA PMID:11914276
- ERT1: located in, HDA PMID:14562095; IEA
- ESF2: located in, HDA PMID:14562095
- ESL2: located in, HDA PMID:14562095; IEA
- ESP1: is active in, IBA | located in, IDA PMID:11149918; HDA PMID:22842922; IEA
- EUC1: located in, HDA PMID:22842922
- EXO1: located in, HDA PMID:22842922
- EXO70: located in, HDA PMID:22842922
- FAA2: located in, EXP PMID:7988550; IEA
- FAA4 (long-chain fatty acid-CoA ligase FAA4): located in, HDA PMID:11914276
- FAD1: located in, IDA PMID:7799934
- FAF1: located in, HDA PMID:14562095
- FAP1: is active in, IDA PMID:36113412 | located in, IDA PMID:10998178; IEA
- FAP7: is active in, IBA | located in, EXP PMID:14562095; IMP PMID:16287850; IEA
- FAR1: located in, HDA PMID:22842922; IDA PMID:9822386
- FAS1: located in, HDA PMID:14562095
- FBA1: located in, HDA PMID:11914276
- FBP26: located in, HDA PMID:14562095
- FCY1 (cytosine deaminase): located in, HDA PMID:14562095; IEA
- FDC1: is active in, IBA | located in, HDA PMID:14562095; IEA
- FDH1 (formate dehydrogenase (NAD+)): located in, EXP PMID:11921099; IEA
- FIN1: located in, HDA PMID:22842922; IEA
- FLC2: located in, HDA PMID:14562095
- FLO8: located in, HDA PMID:11914276
- FLR1: located in, HDA PMID:22842922
- FMS1: located in, HDA PMID:11914276
- FMT1: located in, EXP PMID:30409808; IEA
- FOL1 (trifunctional dihydropteroate synthetase/dihydrohydroxymethylpterin pyrophosphokinase/dihydroneopterin aldolase FOL1): located in, IDA PMID:8813764
- FOL2: is active in, IBA | located in, HDA PMID:11914276; HDA PMID:14562095
- FOL3: is active in, IBA | located in, HDA PMID:14562095; IEA
- FPK1: is active in, IBA | located in, HDA PMID:14562095; IDA PMID:18199685; IEA
- FPR1: is active in, IDA PMID:36113412 | located in, HDA PMID:14562095; IEA
- FPR2: located in, HDA PMID:22842922
- FPS1: located in, HDA PMID:11914276
- FPY1: located in, HDA PMID:14562095
- FRA1: located in, HDA PMID:14562095; IEA
- FRK1: located in, HDA PMID:14562095; IDA PMID:22289182; IEA
- FRM2: located in, HDA PMID:14562095; IEA
- FRS1: located in, HDA PMID:14562095; IEA
- FRS2: is active in, IBA | located in, HDA PMID:11914276; IEA
- FSH1: is active in, IBA | located in, HDA PMID:14562095; IEA
- FSH2: is active in, IBA | located in, HDA PMID:14562095; IEA
- FUM1: located in, EXP PMID:11585823; EXP PMID:20231875; EXP PMID:3040736; IEA
- FUN12: is active in, IBA | located in, HDA PMID:22842922; IEA
- FUR1 (uracil phosphoribosyltransferase): located in, IC PMID:2189783
- FUS2: is active in, IBA | located in, IDA PMID:18474625
- FUS3: is active in, IBA | located in, IDA PMID:10233162; IEA
- FYV1: located in, HDA PMID:14562095
- FYV10: is active in, IBA | located in, HDA PMID:14562095; IEA
- FYV8: located in, HDA PMID:11914276
- GAD1: located in, HDA PMID:11914276; HDA PMID:14562095
- GAL1 (galactokinase): located in, IGI with GAL3 PMID:2199310; IEA
- GAL3: located in, IDA PMID:10866670; IDA PMID:18952899; IEA
- GAL7: is active in, IBA | located in, IDA PMID:10993714
- GAL80: located in, IDA PMID:10866670; IDA PMID:18952899
- GAL83: is active in, IBA | located in, EXP PMID:11331606; IDA PMID:17237508; IEA
- GAS2 (1,3-beta-glucanosyltransferase): located in, HDA PMID:14562095
- GAT1: located in, IDA PMID:10799523
- GBP2 (single-stranded telomeric DNA-binding/mRNA-binding protein): is active in, IBA | located in, EXP PMID:14676199; EXP PMID:22932476; EXP PMID:24452287; IEA
- GCD6: located in, HDA PMID:22842922
- GCG1: is active in, IBA | located in, HDA PMID:14562095; IEA
- GCN1: located in, EXP PMID:9234705; IEA
- GCN2: is active in, IBA | located in, EXP PMID:2038314; IEA
- GCN5: located in, EXP PMID:22932476; IEA
- GCY1: located in, HDA PMID:14562095; IEA
- GDB1: located in, HDA PMID:14562095; HDA PMID:22842922; IEA
- GDE1: is active in, IBA | located in, HDA PMID:14562095; IEA
- GDH1: located in, HDA PMID:11914276
- GDS1: located in, HDA PMID:14562095
- GET4: located in, HDA PMID:14562095; IEA
- GFD1: located in, IDA PMID:10523319; IEA
- GIC1: located in, HDA PMID:22842922
- GID7: located in, HDA PMID:14562095; IEA
- GID8: located in, HDA PMID:14562095; IEA
- GIM3: is active in, IBA | located in, IDA PMID:9463374; IEA
- GIM4: located in, IDA PMID:9463374; IEA
- GIM5: is active in, IBA | located in, IDA PMID:9463374
- GIP3: located in, HDA PMID:14562095; IEA
- GIP4: located in, HDA PMID:14562095; IEA
- GIR2 (Gir2p): is active in, IBA | located in, HDA PMID:14562095
- GIS2: is active in, IBA | located in, HDA PMID:14562095; IEA
- GIS3: located in, HDA PMID:14562095; IEA
- GLC3: is active in, IBA | located in, HDA PMID:14562095; HDA PMID:22842922; IDA PMID:38832010; IEA
- GLC7 (type 1 serine/threonine-protein phosphatase catalytic subunit GLC7): is active in, IBA | located in, EXP PMID:12819204; IEA
- GLC8: located in, HDA PMID:11914276; HDA PMID:14562095
- GLE1: is active in, IBA | located in, IDA PMID:10610322; IEA
- GLE2: located in, IDA PMID:15210706
- GLG1: is active in, ISS; IBA | located in, ISS; IEA
- GLG2: is active in, ISS; IBA | located in, HDA PMID:14562095; ISS; IEA
- GLN1: is active in, IBA | located in, HDA PMID:11914276; HDA PMID:14562095; HDA PMID:22842922; IEA
- GLO1: located in, HDA PMID:14562095
- GLO2: located in, IDA PMID:9261170; IEA
- GLR1: located in, HDA PMID:14562095; EXP PMID:23613772; IEA
- GNA1: located in, HDA PMID:14562095
- GND1: located in, HDA PMID:11914276; IEA
- GOR1: located in, HDA PMID:14562095; IEA
- GPA2: is active in, IBA | located in, IDA PMID:31690628
- GPB1 (Gpb1p): located in, HDA PMID:14562095; IEA
- GPB2: located in, HDA PMID:14562095; IEA
- GPD1: located in, EXP PMID:15210723; IEA
- GPH1: located in, HDA PMID:14562095; IDA PMID:24146988
- GPI12: located in, HDA PMID:14562095
- GPM1: located in, EXP PMID:14562095; IEA
- GPM2 (phosphoglycerate mutase family protein GPM2): located in, HDA PMID:11914276; IDA PMID:24146988; IEA
- GPM3: located in, HDA PMID:14562095
- GPN2: is active in, IBA | located in, HDA PMID:14562095; HDA PMID:14690591; IEA
